# leucovorin

Organism: Homo sapiens
Source: DSigDB
Evidence: ChEMBL activity

Targets (1):
- SLC19A1 (solute carrier family 19 member 1)
